Organism: Drosophila melanogaster
Source: Gene Ontology annotations
Aspect: biological process
Evidence codes: IMP mutant phenotype

Genes annotated directly (1):
- TBC1D23 (TBC1 domain family member 23): involved in, IMP PMID:31242864

Further genes annotated to more specific terms (24):
Abl, BORCS5, DCTN2-p50, fu, Klp64D, Mer, Mgtor, Moe, Nup154, Osi17, p53, PGAP1, RanBPM, rempA, Sar1, Sec13, Sec23, Sec24AB, Sec24CD, Sec31, swm, Ttd14, U2af50, Wdr81

GO term: positive regulation of intracellular transport
Any process that activates or increases the frequency, rate or extent of the directed movement of substances within cells.
Identifier: GO:0032388
Synonyms: up regulation of intracellular transport; up-regulation of intracellular transport; upregulation of intracellular transport
Parent terms: is a regulation of intracellular transport; is a positive regulation of cellular process; is a positive regulation of transport
Regulates: positively regulates intracellular transport
Child terms with annotated genes: positive regulation of nucleocytoplasmic transport (9); positive regulation of intracellular protein transport (8); positive regulation of vesicle transport along microtubule (1); positive regulation of ER to Golgi vesicle-mediated transport (7); positive regulation of early endosome to late endosome transport (3); positive regulation of retrograde axon cargo transport (1); positive regulation of endocytic recycling (1)
